Disease: congenital myasthenic syndrome 22
Species: Mus musculus
Database: Alliance of Genome Resources disease annotations
Description: A congenital myasthenic syndrome characterized by neonatal hypotonia, neonatal feeding problems, and nasal dysarthria and that has material basis in homozygous or compound heterozygous mutation in the PREPL gene on chromosome 2p21.
Identifier: DOID:0080587
Synonyms: CMS22; PREPL DEFICIENCY
Parent terms: is a autosomal recessive disease; is a congenital myasthenic syndrome
Evidence codes: IEA electronic annotation

Associated genes (1):
- Prepl (prolyl endopeptidase-like): implicated via orthology, IEA based on PREPL (Hsa)
